Organism: Homo sapiens
Source: DGIdb

Targets (6):
- GABRA1 (gamma-aminobutyric acid type A receptor subunit alpha1): modulator; GuideToPharmacology
- GABRA4 (gamma-aminobutyric acid type A receptor subunit alpha4): modulator; GuideToPharmacology
- GABRA6 (gamma-aminobutyric acid type A receptor subunit alpha6): modulator; GuideToPharmacology
- GABRA5 (gamma-aminobutyric acid type A receptor subunit alpha5): modulator; GuideToPharmacology
- GABRA3 (gamma-aminobutyric acid type A receptor subunit alpha3): modulator; GuideToPharmacology
- GABRA2 (gamma-aminobutyric acid type A receptor subunit alpha2): modulator; GuideToPharmacology

Compound: [3H]CGS8216
